Organism: Homo sapiens
Source: ChEA3 tissue library, brain
Content: genes co-expressed with the factor in samples of this tissue

Co-expressed genes (300):
RP11-536C10.9, AC009477.7, RP11-255H23.5, AC062016.1, RP3-388N15.2, RP11-232D9.4, AL121578.7, AC064850.4, TAS2R7, ATP5MFP1, MTND4P11, DPRXP6, RPS20P22, MTCO3P31, CDY2A, ZNF658B, DIO1, RP11-655M14.14, RP11-15E1.4, ODAD2P1, UBBP2, OIT3, RAD51AP2, ANKRD36BP2, ZNF483,
ANKRD30A, SMG1P1, LRRC7, SGPL1, TOGARAM1, RP6-127F18.2, NF1P8, ZNF840P, RGPD8, ULK4, WDPCP, ASB3, TMEM212, FAM241A, TMEM45A, DNAH6, SULT1B1, SMG1P3, SMG1P5, CFAP54, RPAP2, NEDD4, CYSLTR1, BLOC1S6, HTN1,
STAP1, VPS13C, KPNA5, ATP9B, RP5-874C20.7, AL023806.1, ZNF562, TNRC6B, AL355480.4, TTN, MAP2, ERVW-1, RP11-576C12.1, AKR1B15, AP000769.1, TBC1D8B, ANKRD13C, FAT3, PCM1, SLC8A1, BTBD8, BIRC6, DGKB, IL1RAPL1, MORC4,
ASTN2, KLHL24, FRK, FBXW10B, SLC22A25, BMS1P10, LRP1B, NRSN1, CSMD3, RASEF, MIPOL1, ZNF451, VPS13A, DNAH7, ASH1L, VPS13B, RPL39P29, FTO, RGPD5, TAOK1, LRP6, TMEM182, SLC38A6, KYNU, PPP1R9A,
MGA, SLC26A7, ADAMTSL3, KCNN2, AGBL4, CR848007.2, CCDC125, WDR17, APOL4, EPHA6, RP11-47I22.4, LINC02898, SAMD12, SYF2P2, TIGD1, FMO5, VPS35L, CFAP69, ABCA9, TULP4, PCDH9, KIAA1328, DST, ABCA6, FSIP2,
PARGP1, RP11-307A17.2, MYO9A, FGD4, CDKL5, PREX2, PARP15, GXYLT1P3, INTU, SNX18P3, ANKRD36C, AC083875.2, TCAF2, EPPIN, C4orf50, KCNE4, ALMS1, EML2, APC, PDS5B, ABCC9, MDM4, ZNF638, DGKH, AC008072.1,
SYT16, VPS13D, HERC1, DDX6, SHPRH, DGKI, RYR2, PHC3, CAPS2, CTD-2017C7.3, HTN3, MYCBP2, CCDC7, KLRD1, NOPCHAP1, DMD, ARHGAP5, LRRC37A12P, ZC3H11D, R3HDM2P1, ARAP2, GABRA4, GRIN2B, DCHS2, SDCCAG8,
ANKRD36, AP002962.1, VLDLR, ZNF91, ADGRB3, FAM228B, BMS1P1, RGPD6, ARHGAP15, GUCY1A2, RP11-345E19.2, ATM, RP11-707G14.8, CCDC144A, ZDHHC21, VEZT, AC000081.2, PIK3C3, GADL1, ZNF737, RABGAP1L, CHD9, OMA1, ZDHHC15, RIMBP3,
NEK2P4, FRYL, MCF2L2, AGO3, GRIA2, ERBB4, ODF2L, ZNF727, RP11-1J11.1, ATP8B4, SHISA9, FAM135A, SYNE1, REXO1L1P, CSRNP3, MDGA2, AKT3, FNIP1, ZNF471, C4BPB, UBR2, WTIP, ABHD12B, UGGT2, KCNA4,
USP37, RP11-749H20.3, UBE3A, IQCF3, TMSB4XP6, REL, CFLAR, ZNF121, CLN5, PER2, RP11-153M7.3, RPL7P21, ZSCAN30, ADAM32, CEP350, NFAT5, RP11-504P24.3, SMC6, CTD-2062A1.2, AC005086.3, SENP6, SMG1, TPH2, PCMTD1, EFCAB6,
SPATA6L, ATP10B, AKAP5, PHLPP2, SOD2, SHC4, TBC1D8, DELEC1, CSMD1, NTRK3, BLTP1, MBD5, ZNF460, ZNF100, RYR3, B4GALNT2, MACF1, BRAF, ZNF736, SORBS1, PEG3, ZNF831, PLEKHH2, MCTP2, XAF1,
ACOT11, ZDBF2, FBXO15, CPLANE1, ZNF407, RP11-402G3.3, SLC15A2, SNX13, FUT9, RP11-667F9.1, PTK2, ZNF670-ZNF695, INPP4B, HOMER1, GOLGB1, HTR4, CH17-264B6.4, USP34, CYP3A5, PGBD4, MPHOSPH9, OLA1P3, IQCJ, NALCN, HERC4

Transcription factor: ZNF808 (zinc finger protein 808)
